Organism: Saccharomyces cerevisiae S288C
Source: Gene Ontology annotations
Aspect: cellular component
Evidence codes: IEA electronic annotation

Genes annotated directly: part of, IEA (7):
VMA3, VPH1, VMA11, VMA6, STV1, VMA9, VMA16

Further genes annotated to more specific terms (2):
- VOA1 (Voa1p)
- YPR170W-B (uncharacterized protein)

GO term: proton-transporting V-type ATPase, V0 domain
A protein complex that forms part of a proton-transporting V-type ATPase and mediates proton transport across a membrane. The V0 complex consists of at least four different subunits (a,c,d and e); six or more c subunits form a proton-binding rotor ring.
Identifier: GO:0033179
Parent terms: is a proton-transporting two-sector ATPase complex, proton-transporting domain; part of proton-transporting V-type ATPase complex
Child terms with annotated genes: vacuolar proton-transporting V-type ATPase, V0 domain (9)
